# Adenoid cystic carcinoma

Organism: Homo sapiens
Source: miEAA, MNDR precursor

microRNAs (1):
hsa-mir-222
